hindbrain tangential cell migration
Homo sapiens, Gene Ontology annotations

The migration of a cell in the hindbrain in which cells move orthogonal to the direction of radial migration.

Identifier: GO:0021934
Parent terms: is a cell migration in hindbrain
Child terms with annotated genes: cerebellar granule cell precursor tangential migration (1)
Aspect: biological process
Evidence codes: IEA electronic annotation; ISS sequence or structural similarity

Genes annotated directly (3):
- EPHB2 (EPH receptor B2): involved in, IEA
- PHOX2B (paired like homeobox 2B): involved in, ISS
- EPHB1 (EPH receptor B1): involved in, IEA

Further genes annotated to more specific terms (1):
TTBK2
